Signature: Ovarian_Marchini08_2genes
Species: Homo sapiens
Database: GeneSigDB
Description: Table 4. Data expression validation by qRT-PCR of two genes found differently expressed between stage I relapsing (R) or nonrelapsing (nR) tumor samples NOTE: From left to right  the columns refer to gene name with GenBank accession no.; arrays log ratio values; qRT-PCR results calculated with the ???Ct protocol; and the correlation value (?) between the two assays using the Spearman's test. P is the P value referred to Welch t test or correlation test as appropriate (P < 0.05).
Tissue: Ovarian
Study organism: Human
Platform: Agilent_Human1_cDNA
Source paper: PMID 19047114, Table41

Genes (2):
- MCM5 (minichromosome maintenance complex component 5)
- CCNE1 (cyclin E1)
